# Single cell expression cluster 98: Neurons - Neurotransmission & signaling

Organism: Homo sapiens
Source: Human Protein Atlas

Genes (318):
ABCF2, ABHD16A, ACOT4, AGPAT1, ALDOA, ALDOC, ALKBH6, AMIGO2, ARHGDIG, ARL2, ARMC10, ARPC1A, AS3MT, ASNS, ATF6B, ATP6V0C, ATP6V0E2, ATP6V1G2, B3GALT4, B4GAT1, BABAM1, BACC1, BEX2, BHLHA9, BOLA2B,
BORCS7, BSX, C1GALT1C1, C1QTNF4, C2orf80, C6orf136, C6orf47, C7orf25, CACFD1, CALB2, CALY, CAMK2N2, CARTPT, CBLN4, CBY3, CCDC166, CDC42, CDCP2, CDK5, CELF6, CEND1, CENPVL3, CGREF1, CHKB, CHRNB1,
CHRNB3, CLEC20A, CLN5, CMC2, CPNE9, CRELD1, CTDNEP1, CTXN1, DCTN1, DDX24, DEMA1, DHRS1, DHRS11, DIABLO, DIRAS3, DNAJA3, DNAJC28, DYRK1B, EBP, EEF1AKMT4, EGLN2, EID2B, EIF3C, EPDR1, EPX,
ERAS, EXOC1L, EXOSC4, FAIM2, FAM43B, FBXO2, FDX2, FEZF1, FKBP2, FKBPL, FNDC10, FNDC9, FXYD7, G6PC2, GABBR1, GALR3, GALT, GAP43, GET1, GFRA4, GHRH, GMPR2, GNG10, GNG3, GOLGA7B,
GPR151, GPR179, GPRASP2, GPS2, GSK3A, H2AC25, HAPLN4, HAUS3, HCRT, HEATR9, HIGD1C, HSPB2, HTR5A, HYPK, IFITM10, INO80B, IPO4, JKAMP, KBTBD4, KCTD11, KLK9, KLLN, KRTAP10-4, LBHD2, LDHA,
LORICRIN, LRRC55, LSM2, LY6H, MAGED4, MAGED4B, MAGEE1, MAGEE2, MAGEL2, MANSC1, MBLAC2, MC3R, MCRIP1, MED18, MGAT4B, MIEF2, MISO1, MISP3, MOAP1, MORN4, MRI1, MRM2, MRPL38, MRPS12, MRPS18B,
MRPS24, MSANTD3, MYG1, NANOS3, NAP1L2, NAP1L3, NAP1L5, NDN, NDUFB5, NECAB3, NEFL, NEFM, NEIL2, NEU1, NFKBIL1, NGB, NGRN, NHLH2, NICN1, NME2, NOMO1, NOMO3, NOP2, NPFFR1, NRSN2,
OCIAD1, OPRL1, OR10AG1, OR2A25, OR52I1, PABPC1L2B, PAM16, PANK4, PANX2, PCDHGA10, PDXP, PDZD9, PFDN5, PGAP4, PIANP, PIGW, PNMA2, PNMA6F, PNMA8A, PNMA8B, PNPO, PODXL2, POLR2J3-UPK3BL2, POMZP3, POU4F1,
PPAN, PRDM12, PREPL, PRPF31, PRR13, PRR3, PRRG3, PRRT1, PSMA2, PTCHD3, PUF60, PYCR2, PYCR3, PYDC1, RAB24, RAB3A, REEP2, RGPD5, RHBDL1, RILP, RING1, RLN3, RNASEK, RNF187, RNMT,
ROGDI, RPP21, RTN1, RTP5, SAMD1, SCAMP3, SCAND3, SCG5, SCN2B, SERPINA10, SKP1, SLC17A6, SLC22A17, SLC52A2, SLC7A4, SMG8, SMIM10L1, SMIM10L2B, SMIM11, SMIM18, SMIM48, SMN2, SNX15, SOX11, SPATC1L,
SPIN2B, SRD5A3, SRSF6, ST6GALNAC6, STMN2, STMN3, STOML1, SULT4A1, SUPT4H1, SURF4, SURF6, SYNGR3, SYNJ2BP, SYT3, TAC1, TAGLN3, TAS2R14, TCEAL6, TCEAL7, THNSL1, THTPA, TIGD5, TIMM22, TINF2, TM2D3,
TM9SF1, TMED7, TMEM17, TMEM175, TMEM240, TMEM271, TMEM35A, TMEM59L, TMT1A, TMX2, TOMM6, TRAPPC4, TRAPPC5, TSEN34, TSPYL4, TTC9B, TUBB, TUBB2A, TUBB3, UBE2V1, UBE3A, UCHL1, VAMP2, VMA12, VPS11,
WBP1, WDR83OS, WNT3, ZBED11, ZBTB12, ZBTB22, ZCCHC18, ZFP1, ZFTRAF1, ZNF223, ZNF284, ZNF285, ZNF501, ZNF502, ZNF514, ZNF676, ZNF852, ZNHIT3
